Gene list: FKRP-related  limb-girdle muscular dystrophy R9 ORPHA:34515
Species: Homo sapiens
Database: Enrichr library Orphanet Augmented 2021
Set type: genes associated with a disease
Resource: http://www.orphadata.org/

Genes (101):
AP2A1, ARFGAP1, ARMC5, ASB6, B3GALT6, BICRA, BRF1, C19orf47, CACTIN, CAPN10, CHPF2, DAPK3, DDA1, DHX30, DMWD, DOHH, EPN1, ESS2, EXTL3, FAAP100, FAAP20, FBXL12, FIZ1, FKRP, FLYWCH1,
FZR1, GATD1, HGS, INPP5E, KLHL17, KLHL26, LLGL1, LRWD1, MAFG, MAP1S, MAP3K10, MAP7D1, MARK4, MBD3, MCRIP1, MED22, MEGF8, MIB2, MIER2, MLLT1, NAT14, NCKAP5L, NCLN, NPLOC4, OGFOD3,
OPA3, PIGQ, PLEKHM2, POFUT2, PPP1R12C, PPP1R37, PTDSS2, PTOV1, RANBP3, RANGAP1, REXO1, RFX1, RHBDD3, RNF215, SAMD4B, SBF1, SCAF1, SCAMP4, SIN3B, SLC38A7, SLC39A13, SLC66A1, SNAPC4, SPHK2, SPNS1,
SPRN, ST3GAL2, STK25, STRN4, SYMPK, TBC1D10B, TIGD5, TJAP1, TPGS1, TUBGCP2, UBALD1, UNKL, VPS4A, WIZ, ZDHHC8, ZNF316, ZNF444, ZNF497, ZNF500, ZNF517, ZNF579, ZNF580, ZNF628, ZNF668, ZNF784,
ZNF787
